Organism: Homo sapiens
Source: Harmonizome dataset GDSC Cell Line Gene Expression Profiles
Set type: cell line
Association: gene-cell line associations by differential expression of gene across cell lines
Measurement: gene expression by microarray

High expression (330):
CPSF6, PHF20L1, RBBP6, LMBRD1, ZNF473, YTHDF2, RCHY1, MAP2K5, TAF9, TOMM22, ABCE1, APC, IFRD2, MYNN, AQP8, ZCCHC10, E2F6, RIOK2, KRTAP5-8, SETD2, TMEM33, HIVEP1, NDUFA5, HEMK2, CDH12,
RRH, THAP1, ZC3H14, CLSTN2, HOXD13, TEX15, CA7, SH3GL3, PRPF39, TMEM70, SLCO1C1, ZRSR2P1, ZNF263, EMCN, CLP1, MRPL44, NAA15, PRKG2, THUMPD2, CADPS2, FASTKD3, RPP40, SHQ1, ZNF654, RRN3,
CA5BP1, IGF1, PHB1, EGR2, HESX1, ZKSCAN8, IMP3, MORC1, ABT1, ANKRD12, GAR1, GOLGA4, HDDC2, PRPF38B, MICOS10P1, ADNP, HNRNPC, SETX, EID1, CYCS, ZNF227, RRP8, NUP160, CUX2, TYW1,
SAG, MORC2, NEFH, SON, QTRT2, POLE3, MDN1, GPBP1L1, GNL3, PGGT1B, GRWD1, NXT1, MAFB, DNASE1L3, CSTF3, TIMM10B, RPP14, ZNF154, FAT4, WDR74, CCK, NPY1R, PPP2CA, UBE2D4, MED23,
TMEM184C, ZZZ3, C3AR1, MYOM2, COXFA4, SORCS3, RIC8B, IFNA5, YRDC, POP1, ORC2, MFAP1, PRPS1L1, DNTTIP2, ALKBH1, TMEM168, PDHB, DPH2, TRA2B, SEC22A, ENPEP, RPF1, AGPS, SOX21, ERCC8,
DRG1, EIF4E, MYC, UTS2, GTPBP3, NUDT3, CDC40, UQCRFS1, MKRN2, PENK, WASF1, SPEN, MAT2A, MRPL15, TMX2, ADCYAP1R1, SREK1, SLITRK5, H2AC6, UQCR10, ADRB3, SERBP1, SIRT4, RALB, PIGC,
MRPS17, CITED2, TTC4, GUF1, AMD1, CCDC59, CLEC4A, PTGER3, LCMT2, CREBBP, GRM2, CNBP, HCRT, ZNF112, CREB1, PAPOLA, PDE1B, ZNF134, CCDC86, DUSP7, DCLRE1A, PTRH2, TTC13, TIMM13, MYO10,
RPE, KMO, RPRD1A, ZRSR2, CCDC88C, CRADD, NUP153, TAF5L, EDNRA, TXNL4A, RBM19, NOP10, ECHDC1, CTR9, CLEC1A, BAG5, ATF7IP, PITPNB, PALS1, BAZ2B, NOP16, ZCCHC4, MDFIC, TRIAP1, TATDN2,
H2BC5, COMMD10, DYNLL1, MARF1, APOB, EPHA3, MRPS12, CPB2, ERF, NME1, NUCLEOLIN, DNAAF11, RWDD1, TCHH, FGF22, RDH14, EEF1E1, AGMAT, PVT1, MARCHF1, UBP1, SRSF1, RSAD1, NGDN, SNRPC,
ZNRD2, RRP15, CDH8, HNRNPA0, CHORDC1, ZNHIT3, SAP18, MAK16, LIG3, CALCRL, PRDM14, NUP54, PTPN13, PDE1A, CDH11, TBX4, GLRX5, TRIM52, AKAP7, CD83, PALS2, TSSC4, EXOSC5, CASP8AP2, SCAF8,
TNN, PIGH, SNRNP40, MYBPC1, PDCD2, PIAS2, PDSS1, GNAT2, ADCY8, DAPK3, DDX18, TRIM36, MRPS34, PRPF4, ROR1, FASTKD1, UBE2E3, P2RY1, ZNF329, THAP12, UBIAD1, PHF14, GYPE, THOC1, MRPL57,
UTP3, ERCC3, USP24, PPP3CA, RCOR1, SFTPC, KDSR, RBM39, PPP1R1A, USPL1, SLC5A6, NHP2, AGGF1, CALCB, ZFP64, QTMAN, PITX2, HNRNPM, APEX1, ACTN2, RFX1, RBM48, CCDC47, RFXAP, MPHOSPH6,
LTN1, GJD2, ZBTB24, PRMT5, RRP1B, LOC157562, POLR1C, ART4, PWP2, NUS1P3, SLC25A21, KIR3DX1, CNOT8, ACP1, ELF2, ADAM21, NOAZFP, STRN3, ASH1L, PRP4K, EIF2B1, SUMO1, RNF7, TG, OVGP1,
SNRPD3, COX11, CXCL10, PPFIA2, GRP

Low expression (249):
PBLD, VAC14, MAD1L1, PGLS, NADSYN1, PFKL, FAM86C1P, CPT2, TK2, ZSWIM8, CALM1, CHMP3, TRAPPC12, ANXA7, ATP6V1H, WDR45, COTL1, DCTN2, VHL, NDUFB8, SLC4A7, PMM1, CBY1, LOC81691, CEP164,
MON1B, PDCD4, PLA2G15, EIF2AK3, INPP5B, PACS2, COG4, OCEL1, HMBS, NDUFS2, GALNS, H2BC12, ZNF688, TRIP4, RPL27A, SPG7, VPS35, TK1, SCAMP4, FICD, DUS2, CKLF, PIGV, DRG2, MEAK7,
STAG3, ASB1, HS1BP3, DERA, GPC1, TMEM62, CBX7, CPNE7, MPG, ATP6V1E1, ALDH1L1, CAMK2G, HMGCL, SLC10A3, ATP6V0D1, INHBC, ACADVL, IDE, MAN2B1, SND1, H4C3, DNASE1L1, IFNAR2, INPP5A, ISG20,
BTBD2, LTBP4, ASF1B, MCCC2, DECR2, PCK2, WFS1, PTPN6, SEC14L2, TULP3, ENDOD1, PSMD5, COPA, SUMO3, DDB2, TMEM134, RABGGTA, AACS, ASPSCR1, TRIOBP, FLII, G6PC3, MGAT5, TRAF3IP2, TRIM24,
PSAP, STXBP1, P4HA1, ZNF20, MRPS16, ACSL1, ELL2, NR4A1, ARHGEF3, QTGAL, NAGA, TBC1D1, ACOX3, SQSTM1, NIT2, KDM4B, SCUBE3, COPG1, PKM, NCSTN, USP36, MCL1, TBC1D22A, MAPKAPK2, PHYH,
ALDH6A1, H2AC17, CIAPIN1, TRIM21, CHRNB1, HYOU1, CDK2AP2, CDKN1A, TOM1, SRD5A1, COASY, ELOVL1, CHMP1A, SPAG7, ARL2BP, ENDOG, SREBF1, NPR2, SEC61A2, CNOT3, PIGZ, H2AX, LGTN, ACAT1, SULT1A2,
TMEM53, MPV17, H2AC11, CEP70, AP4E1, ELAC2, ANO10, DYNC2LI1, SMS, ESYT1, PRICKLE3, ENTPD5, CUTC, GNPDA1, GAA, AARS1, TFR2, DIP, AKR7A2, NDST2, DOCK6, PRSS3P2, RNASEL, ACY1, SPATA6,
AGBL2, DLGAP4, UBXN4, TUBA4A, CD47, DNAJB12, BBC3, IFT74, WDR59, CYP2W1, MMS19, TAFAZZIN, RWDD2A, DUSP22, BACE1, ARHGEF4, CREB3L2, LONP2, PTPN18, PLEKHM1, PIGB, PPP3CC, LRRC23, GOT2, XPNPEP1,
EPM2AIP1, NRP2, SCD, C1RL, SLC16A6, PABPC3, PGPEP1, SPRY1, ZDHHC7, MLH1, DNMT3B, FLOT1, ARHGAP1, TRAM2, KLHDC4, KLF6, ZMAT5, SIX2, GAPDHS, FAH, EPN1, RBL2, DSCC1, OSBPL2, SDHC,
HDAC4, CLDN15, DUSP10, ETFB, GJA8, RAD51D, NKX3-1, FHIP2B, LOXL2, KIF13B, IRAK4, IL17RC, TTLL1, PYCR3, MVD, RBKS, TCEA2, MGA, DHTKD1, INPP5F, MAN2B2, CCDC40, GGA3, CEMIP

Gene list: MC-IXC
